Organism: Rattus norvegicus
Source: miEAA, GO Annotations indirect mature

microRNAs (1):
- rno-miR-21-5p

microRNA set: negative regulation of vascular permeability (GO:0043116)
